Organism: Candida albicans SC5314
Source: Gene Ontology annotations
Aspect: cellular component
Evidence codes: IBA biological aspect of ancestor; IDA direct assay

Genes annotated directly (2):
- CAALFM_C104340CA (uncharacterized protein): is active in, IBA
- ENV7: located in, IDA PMID:27504497

GO term: trans-Golgi network membrane
The lipid bilayer surrounding any of the compartments that make up the trans-Golgi network.
Identifier: GO:0032588
Synonyms: trans Golgi network membrane
Parent terms: is a organelle membrane; part of trans-Golgi network
